Organism: Drosophila melanogaster
Source: FlyEnrichr library GO Biological Process GeneRIF Predicted zscore
Set type: genes predicted for the term from their co-expression with genes already linked to it

Genes (11):
- Mi-2 (Mi-2)
- Wnt5 (Wnt oncogene analog 5)
- CtBP (C-terminal Binding Protein)
- Ino80 (INO80 complex subunit)
- jumu (jumeau)
- pzg (putzig)
- hang (hangover)
- nito (spenito)
- Prp40 (pre-mRNA processing factor 40)
- Chro (Chromator)
- pod1 (pod1 coronin)

Set: regulation of protein localization (GO:0032880)
